Organism: Macaca mulatta
Source: Gene Ontology annotations
Aspect: molecular function
Evidence codes: IBA biological aspect of ancestor; IEA electronic annotation; ISS sequence or structural similarity

Genes annotated directly (4):
- PROC (protein C, inactivator of coagulation factors Va and VIIIa): enables, IBA; IEA; ISS
- F3 (coagulation factor III, tissue factor): contributes to, IEA
- CTSH (cathepsin H): enables, IEA; ISS
- F7 (coagulation factor VII): enables, IBA; IEA | contributes to, IEA

Genes annotated directly: enables, IEA (73):
- SEC11A (SEC11 homolog A, signal peptidase complex subunit)
- PRSS27 (serine protease 27)
- HP (haptoglobin)
- LOC144333346 (serine protease 40-like)
- TMPRSS11B (transmembrane serine protease 11B)
- PCSK6 (proprotein convertase subtilisin/kexin type 6)
- CFI (complement factor I)
- LPA (lipoprotein(a))
- TMPRSS2 (transmembrane serine protease 2)
- C2 (complement C2)
- IMMP1L (inner mitochondrial membrane peptidase subunit 1)
- PRSS33 (serine protease 33)
- MST1 (macrophage stimulating 1)
- F11 (coagulation factor XI)
- RHBDD2 (rhomboid domain containing 2)
- CTSC (cathepsin C)
- TMPRSS11F (transmembrane serine protease 11F)
- DPP4 (dipeptidyl peptidase 4)
- TMPRSS11D (transmembrane serine protease 11D)
- TMPRSS15 (transmembrane serine protease 15)
- A0A5F7ZVW8
- TMPRSS9 (transmembrane serine protease 9)
- LONP2 (lon peptidase 2, peroxisomal)
- ST14 (ST14 transmembrane serine protease matriptase)
- PRSS53 (serine protease 53)
- SEC11C (SEC11 homolog C, signal peptidase complex subunit)
- PAMR1 (peptidase domain containing associated with muscle regeneration 1)
- LOC696079 (signal peptidase complex catalytic subunit SEC11A-like)
- TLL2 (tolloid like 2)
- LONP1 (lon peptidase 1, mitochondrial)
- KLK7 (kallikrein related peptidase 7)
- KLKB1 (kallikrein B1)
- TMPRSS11A (transmembrane serine protease 11A)
- PRSS41 (serine protease 41)
- OVCH1 (ovochymase 1)
- TLL1 (tolloid like 1)
- TMPRSS11E (transmembrane serine protease 11E)
- RHBDF1 (rhomboid 5 homolog 1)
- HGF (hepatocyte growth factor)
- PRSS47 (serine protease 47)
- BMP1 (bone morphogenetic protein 1)
- CORIN (corin, serine peptidase)
- PRSS35 (serine protease 35)
- TMPRSS3 (transmembrane serine protease 3)
- PREP
- PRSS23 (serine protease 23)
- RHBDF2 (rhomboid 5 homolog 2)
- LOC722431 (mastin-like)
- PRSS8 (serine protease 8)
- PREPL
- LTF (lactotransferrin)
- CSMD3 (CUB and Sushi multiple domains 3)
- CTRL (chymotrypsin like)
- CSMD2 (CUB and Sushi multiple domains 2)
- TMPRSS13 (transmembrane serine protease 13)
- TMPRSS4 (transmembrane serine protease 4)
- PRSS22 (serine protease 22)
- FAP (fibroblast activation protein alpha)
- IMMP2L (inner mitochondrial membrane peptidase subunit 2)
- TMPRSS6 (transmembrane serine protease 6)
- TPP1 (tripeptidyl peptidase 1)
- MMP8 (matrix metallopeptidase 8)
- PRSS55 (serine protease 55)
- TMPRSS5 (transmembrane serine protease 5)
- TPP2 (tripeptidyl peptidase 2)
- PRSS56 (serine protease 56)
- CFB (complement factor B)
- PRSS50 (serine protease 50)
- TMPRSS7 (transmembrane serine protease 7)
- PLG (plasminogen)
- HPN (hepsin)
- TMPRSS12 (transmembrane serine protease 12)
- CORO7 (coronin 7)

Genes annotated directly: enables, IEA; IBA (33):
APEH, C1R, C1RL, C1S, CMA1, F10, F2, F9, FURIN, GZMB, HGFAC, HTRA1, HTRA2, HTRA3, KLK3, KLK6, LOC114677048, LOC722420, MASP1, PARL, PCSK1, PCSK2, PCSK5, PCSK7, PCSK9,
PLAT, PRSS36, PRSS48, RHBDD3, RHBDL1, RHBDL2, RHBDL3, SNRPA1

Genes annotated directly: enables, IBA; IEA (61):
- A0A5F7Z7S8
- A0A5F7Z9Q7
- A0A5F7ZDX7
- A0A5F7ZSB2
- ACR (acrosin)
- AZU1 (azurocidin 1)
- CELA1 (chymotrypsin like elastase 1)
- CELA3 (chymotrypsin like elastase 3)
- CFD (complement factor D)
- CLPP (caseinolytic mitochondrial matrix peptidase proteolytic subunit)
- CTRB2 (chymotrypsinogen B2)
- CTSG (cathepsin G)
- ELANE (elastase, neutrophil expressed)
- F12 (coagulation factor XII)
- F6W9V1
- F7H7A1
- GZMA (granzyme A)
- GZMK (granzyme K)
- GZMM (granzyme M)
- HABP2 (hyaluronan binding protein 2)
- HTRA4 (HtrA serine peptidase 4)
- KLK1 (kallikrein 1)
- KLK10 (kallikrein related peptidase 10)
- KLK11 (kallikrein related peptidase 11)
- KLK12 (kallikrein related peptidase 12)
- KLK13 (kallikrein related peptidase 13)
- KLK14 (kallikrein related peptidase 14)
- KLK15 (kallikrein related peptidase 15)
- KLK4 (kallikrein related peptidase 4)
- KLK5 (kallikrein related peptidase 5)
- KLK8 (kallikrein related peptidase 8)
- KLK9 (kallikrein related peptidase 9)
- LOC100425930
- LOC106992406
- LOC695594
- LOC698506
- LOC699599 (tryptase beta-2)
- LOC709274
- LOC713144
- LOC719436 (kallikrein-2)
- LOC722413
- LOC722427 (mastin-like)
- LOC722432 (mastin-like)
- MASP2 (MBL associated serine protease 2)
- MBTPS1 (membrane bound transcription factor peptidase, site 1)
- OVCH2 (ovochymase 2)
- PCSK4 (proprotein convertase subtilisin/kexin type 4)
- PLAU (plasminogen activator, urokinase)
- PROZ (protein Z, vitamin K dependent plasma glycoprotein)
- PRSS1 (protease, serine, 1 (trypsin 1))
- PRSS12 (serine protease 12)
- PRSS2 (serine protease 2)
- PRSS21 (serine protease 21)
- PRSS38 (serine protease 38)
- PRSS42 (serine protease 42)
- PRSS43 (serine protease 43)
- PRSS54 (serine protease 54)
- PRSS58 (serine protease 58)
- RHBDD1 (rhomboid domain containing 1)
- TPSG1 (tryptase gamma 1)
- TYSND1 (trypsin like peroxisomal matrix peptidase 1)

Genes annotated directly: enables, IBA (4):
- UBAC2 (UBA domain containing 2)
- PRRG2 (proline rich and Gla domain 2)
- PRRG4 (proline rich and Gla domain 4)
- PRRG3 (proline rich and Gla domain 3)

Shown not to apply (3):
- PRSS37 (serine protease 37): enables, IBA
- RHBDF1 : enables, IBA
- RHBDF2 : enables, IBA

GO term: serine-type endopeptidase activity
Catalysis of the hydrolysis of internal, alpha-peptide bonds in a polypeptide chain by a catalytic mechanism that involves a catalytic triad consisting of a serine nucleophile that is activated by a proton relay involving an acidic residue (e.g. aspartate or glutamate) and a basic residue (usually histidine).
Identifier: GO:0004252
Parent terms: is a endopeptidase activity; is a serine-type peptidase activity
